Organism: Caenorhabditis elegans
Source: Gene Ontology annotations
Aspect: cellular component
Evidence codes: IBA biological aspect of ancestor; IDA direct assay; IPI physical interaction

Genes annotated directly (4):
- F47G4.4 (WD_REPEATS_REGION domain-containing protein): part of, IDA PMID:10809666; IBA
- F47G4.5: part of, IDA PMID:10809666; IBA
- mei-1 (Meiotic spindle formation protein mei-1): part of, IDA PMID:10809666; IPI PMID:10809666; IDA PMID:28783150
- mei-2 (Meiotic spindle formation protein 2): part of, IDA PMID:10809666; IPI PMID:10809666

GO term: katanin complex
A complex possessing an activity that couples ATP hydrolysis to the severing of microtubules; usually a heterodimer comprising a catalytic subunit (often 60kDa) and a regulatory subunit (often 80 kDa).
Identifier: GO:0008352
Parent terms: is a microtubule associated complex; part of microtubule organizing center
